Organism: Mus musculus
Source: ChIP-Atlas target genes
Method: ChIP-seq peaks within 1 kb of the transcription start site, averaged over public experiments; at most 1,000 genes are listed

Genes ranked by mean peak score (1000):
Zfp655, Xylb, Spg11, Rragc, Hexa, Atp7a, U2surp, Arl8b, Amdhd2, Commd9, Nme1, Pikfyve, Idh1, Ube2q1, Atp6v1c1, Naglu, Snx18, Tomt, Lamtor1, Trpm1, Dyrk1a, Cd63, Srsf2, Mfsd11, Cstf1,
Aurka, Sde2, Atp6v1h, Mettl25, Ccdc59, Clcn7, Zxdc, Bhlhe40, AW549877, Pmel, Nampt, Ftl1, Tsc1, Cox19, Fkbp6, Atf4, Palb2, Dctn5, Top3a, Smcr8, Exoc2, Lonp1, Catsperd, Lamp1, Oasl1,
Mthfr, Clcn6, Srd5a3, Gabarap, Nup50, Fnip2, Mcoln1, Ddit3, B9d1, Adnp, Dnajc13, Mrps15, Eps8, Slc5a6, Atraid, Washc2, Rbsn, Repin1, Dct, Atxn3, Atp6v0b, Jtb, Washc5, Nsmce2, Hpgds,
Vat1, Hnrnpf, Gne, Mt1, Rpl22, Pomt1, Kdm8, Gmfb, Zmym6, Mfsd1, Rbks, Babam2, Pih1d1, Aldh16a1, Flcn, Rbm48, Pex1, Stx4a, Gpnmb, Ctdp1, Hoga1, Cops7a, Rab7, Agk, Slmap,
Xpnpep3, St13, Thrap3, Hps5, Gtf2h1, H2az1, Tmem268, Crebrf, Cdpf1, Slc36a1, Ptpn23, Hps1, Vps13d, Tmem181a, Dennd4b, Patl1, Snrpb2, Vamp4, Ubn1, Glyr1, Cdk4, Zfp507, Camk2d, Hbp1, Gipc1,
Dph1, Asmt, Gtf2a1, Ppm1h, Cltc, Ercc2, Uchl5, Ro60, Pdcd5, Marchf8, Bax, Tmbim4, Tomm20, Neu1, Gaa, Arl8a, Tspan4, Klhdc4, Frg2f1, Foxj3, Ilf3, Hmgxb4, Eif3a, Rhbdd3, Ewsr1,
Csrp1, Ap1g1, Pira6, Ostm1, Dpp7, Tpp1, Apoe, Tbc1d17, Akt1s1, Plscr1, Avl9, Ferry3, Cnpy3, Uvrag, Fan1, Mlst8, Adi1, Fam90a1b, Apoo, Tex10, Ccdc91, Sec24a, Gfus, Ccdc126, Cstb,
Prxl2a, Cnnm1, Rab27a, Morc2a, Slc18a1, Atp6v1b2, Sirpa, Tspan10, Maf, Snrpa1, Cdk15, Gm829, Pip4p1, Napa, Scamp3, Ndufa5, Asb15, Mtg1, Proser1, Nhlrc3, Unk, Maz, Mmadhc, Trim63, Rbm25,
Ppp1r10, Mrps18b, Tcea1, Smim14, Ptp4a2, Susd6, Zfp219, Mtrex, Dhx29, Hdgf, Ptp4a1, Brd3os, Sgip1, Tmem185b, Galm, Dyrk1b, Drd1, Hif1a, Neil2, Cmtr2, Ift88, Zbtb40, Fig4, Ak9, Faf1,
Wdfy1, Rps28, Ndufa7, Eif2s1, Atp6v1d, Pbrm1, Psmd3, Mtmr2, Septin2, Hdlbp, Anapc11, Alyref, Cd300lf, Sorbs3, Tex2, Nup188, Dolk, Zfp367, Raf1, P2rx4, Mc1r, Ambra1, Eif2b3, Pld3, 2310022A10Rik,
Ddhd2, Spns1, Shmt1, Tyrp1, Rsrc1, Btbd8, Uckl1, Rapsn, Hilpda, Nop2, Atp6v1g1, Cipc, Clta, Pcna, Spring1, Rnft2, Pira7, Pira4, Pira11, Gm14548, Picalm, Atp11a, Slc43a2, Stx8, Cfap52,
Zfp316, Dis3l2, Washc1, Lactb2, Atp6v0d1, Vps29, Rad9b, Ptcd1, Cpsf4, Mtg2, Thumpd2, Gpr143, Zfp62, Prpf3, Gid4, Ankhd1, Shpk, Scarb2, Ctns, Wdr81, Slc25a32, Dcaf13, Tmem191, Mrpl45, Ankrd12,
Alg1, Igf2r, Coro7, Ube2b, Dnajc16, Wdr62, Hmox1, Chaf1b, Wwp2, Ccdc22, Heatr5a, Rabep1, Sumf1, Slc38a7, Ten1, Hs1bp3, Acox1, Rbm15b, Gnpda1, Atp6v1f, Nagk, Stmp1, Znhit3, C2cd5, Aga,
Rasgrp3, Vps26c, Ist1, Saysd1, Cd53, Dhps, Vps28, Eif1, Sgms1, Irak1bp1, Mrgpre, Ctsd, Retreg2, Cnppd1, Senp5, Anxa4, Kpna3, Rnls, Mien1, Lrif1, App, Npat, Atm, Matr3, Bub1b,
Rcbtb1, Ube2f, Ccdc57, Arl2, Myo7a, Dusp3, Coq10b, Ca6, Trappc8, Ppfibp2, Mapk1, Dvl2, Cfap20, Rrn3, Taf3, Taok3, Nt5dc3, Mrps18a, Mtmr3, Tesmin, Rmi1, Hnrnpk, Fam171b, Pten, Mrps18c,
Krt80, Helq, Spg21, Gatb, Snx8, Rad51ap1, Cuta, Clpp, Slc3a2, Lima1, Canx, Trpm7, Nr1d2, Usp31, Tom1, Ccnh, Vps18, Dynlt2a2, Dynlt2a3, Ermardl2, Zfp408, Cul5, Ccnt1, Bod1l, Tmem167b,
Echs1, Atad2, Uspl1, Degs1, Sgo1, Snapin, Tbc1d13, Osbpl1a, Ttc32, Ubxn6, Rnf185, Phf20, Cpsf1, AI413582, Atp6v0c, Gstt2, Tiparp, Cct8, Erbin, Atxn2, Nbn, A430005L14Rik, Sirt3, Psmd13, Tmem106b,
Rmp64, Renbp, Cks2, Wiz, Cst3, Fbxo5, Slf2, Mnt, Dctn6, Utp15, Ankra2, Dusp18, Ahnak2, 4921536K21Rik, Yars1, S100pbp, Gga2, G6pc3, C1qbp, Washc4, Opa1, Gba1, Rab5a, Scrn1, Trmo,
Pdcd2, Cdip1, Vps72, Khdrbs1, Fnip1, Laptm4b, Max, Rpusd4, Sir2l1, Dpep2, Mknk2, Ctsz, Mtdh, Commd7, Snn, Lrmda, Paqr6, Abca13, Tanc2, Lrrc8a, Slc25a46, Zfx, Scaf1, H2-DMa, Brd2,
Npm1, Ccar1, Med28, Tmed2, Ralb, Zbtb8os, Rbbp4, Mpv17, Pmf1, Mapk6, Impact, Tpk1, Cyp51, Abhd10, Nr1d1, Hexb, Slc25a13, Nudcd3, Gins3, Cyb5r2, 9930111J21Rik2, Pirb, Eif4g1, Serac1, Gtf2h5,
Bhlhe41, Rpl30, Glrb, Rpp38, Twnk, Mrpl43, Grpel2, 2210016L21Rik, Sema3b, Map1lc3b, Nudt9, Fam50a, Ahcyl2, Snx3, Odf2, Sars1, Slc35a5, Atg3, Hvcn1, Tmem131, Tcte3, Lpxn, Gabarapl1, Mlana, Agtrap,
Ddx55, Pcbp1, Coa7, 2610318N02Rik, Cpeb1, Irs1, Rmnd1, Rev3l, Dcph1, Atp6v1e1, Psma1, Pitrm1, Ric1, Havcr2, Zswim9, Lig1, Pkm, 9930111J21Rik1, Myo5a, Xpot, Spag9, Pdcd6ip, Clns1a, Akap11, Sgpl1,
Slc61a1, Micu1, Urgcp, Sae1, Hipk2, Srfbp1, Pbdc1, Otud1, Rchy1, Ermard, Dynlt2b, Pex14, Ilrun, Swap70, Ermardl1, Srek1, Mob1b, Thumpd3, Slc37a3, Usp28, Gm5431, Aar2, Telo2, Srrm1, Fuca2,
Skic3, Tnfrsf12a, Kctd5, Arsk, Pip4k2c, Rab3gap2, Pias4, Arfgef2, Tbcel, Mrpl44, Ccdc142, Cfp, Atf7ip, Fbxo30, Ccnl1, Hapstr1, Snca, Rlf, Dnph1, 6430548M08Rik, Pdxk, Fcer1g, Ogfod3, Hexd, Cdk7,
Dgat1, Pla2g2e, Oser1, Gstm1, Rfesd, Wdr12, Carf, Wars2, Comtd1, Irf9, Supt16, Lrp8, Tbc1d5, Mllt10, Wbp2, Espl1, Sik3, Pafah1b2, Cep128, Phb1, Rai14, Stt3b, Hsd17b12, Tsc22d1, Eif5,
Naa80, Mff, Nabp1, Slc39a13, Vps16, Pced1a, Astl, Actr2, Ckap5, Naa50, Atp6v1a, Slc25a36, Vps11, Rragd, Med17, Ciart, Eef2k, Lamtor3, Rassf1, Abcc5, Lilrb4b, Trim37, Nsd3, Nagpa, Lsm10,
Cln5, Ttc16, Ptrh1, Morf4l1, Vps33a, Dym, Rorc, Scpep1, Rad50, Ncbp2, Mrpl12, Crebl2, Ncbp2as2, Hmgcl, Coro1b, Nfx1, Tnni2, Hscb, Galc, Ddx5, Chek2, Cep95, Rad9a, Wdr38, Slc24a5,
Dock11, Tnfaip3, Cnot4, Ap5z1, Asah1, Wtap, B3galt5, Poglut3, Ttll11, Hmgxb3, Slc16a1, Rpusd2, Rab22a, Klf15, Slc6a6, Psap, Ctsl, Cdkn1b, Ptprs, Lrpprc, Pira2, Neurl2, Ctsa, Txnl4a, Naa12,
C5ar2, Ndel1, Mapk12, Mtch1, Gstp1, Cpeb4, Cd164, Avpi1, Prdm4, Ptdss2, Lsm5, Lyset, Moap1, Cystm1, Phospho1, Mydgf, Rnf14, Pet117, Kat14, Klf3, Gtf2ird2, Fbrs, Mccc1, Lcorl, Clcn5,
Ppm1l, Dzip1, Ccdc93, Zfp292, Nufip1, Gpalpp1, Gna13, Rgl2, Als2, Apold1, Ppt1, Ncapg2, Actn1, Rab31, Dffb, Cep104, Cc2d1b, Orai2, Dhx40, Nopchap1, Aspscr1, Surf2, Surf1, Ropn1l, Nmnat3,
Mtch2, Laptm4a, Ubb, Tbc1d14, Ggact, Dgkh, Osgep, Map2k5, Apex1, Sugt1, Spry1, Rbbp6, Lamtor5, Sec16a, Kras, Galk2, Smndc1, Pdcd2l, Vma21, Noct, Atp6v0e, Fam76a, Eef2kmt, Pex16, Nek4,
Asxl2, Mroh1, Bahcc1, Laptm5, Zgpat, Zfyve26, Rad51b, Gusb, Arfrp1, Akt2, Rnf213, Rmnd5b, Zzz3, Tsr3, Tpsb2, Gnptg, Adhfe1, Sec23ip, Ubxn1, Nup54, Ank2, Surf6, Pisd, Ptpn2, Serf2,
Prmt3, Pcmtd1, Insig1, Togaram1, Klhl28, Zfp764, Bnip1, Rab3il1, Dpy19l4, Vps35, Pik3cg, Orc6, Lmbrd1, Cpeb2, Zfp36l2, Selenow, Mrpl39, Tmf1, Tmed10, Htra2, Zfp729a, Mical3, Klf16, Cacul1, Rusc2,
Chkb, Wls, Vdac2, Rpl34-ps1, Rpl34, C2, Slc31a2, Rpl19, Gng12, Stx6, Pira1, Fam227b, Dtwd1, Cpne4, Mrpl23, Fam168b, Cnnm2, Usp38, Yipf6, Plpbp, Klf4, Gadd45g, Utp18, Mbtd1, Trp53rkb,
Rab32, Alx1, Psmd9, Odad4, Aatk, Slc27a6, Il3ra, Epc1, Qsox2, Nolc1, Ubxn4, Fbxl3, Vma12, Rab33b, Poldip2, Lrrc71, Ubap2l, Tfap4, Nup205, Gpatch3, Ltap1, Ttc3, Pigp, Dok5, Chlsn,
Supv3l1, Ptgds, Rufy1, Wasl, Skap2, Pgap2, Nup98, Atp6ap2, Caprin2, Dhx35, Aacs, Slc66a1, Nacc1, Hmga1b, Hmga1, Hk2, Akr7a5, Rsad1, Gtf2i, Mettl13, Ssbp1, Mdh1b, Fastkd2, Wdr7, Tsku,
Tdp2, Acot13, Glmp, Slc26a11, Sgsh, Hat1, Stmn1, Mt2, Kdm2b, Wdr6, Slc20a1, Cln3, Hspe1, Hspd1, Fbxl18, Clcn4, Apc, Gas2, Fancf, Hnrnpa3, H2ac25, Txndc16, Nek2, Gpr137c, Stk11ip,
Ppp5c, Cers6, Lat, Birc2, Mthfd1, Man2b2, Atic, Nfe2l2, Hspa9, Ndufa6, M6pr, Snrpa, Nup210, BC024978, Ddx59, Kdsr, Zfp65, Rida, Pop1, Timm44, Meig1, Fcho2, Zswim8, Selenok, Dcp1b,
Wdsub1, Vgf, Vac14, Slc39a1, Get4, Eif4e, Pfkfb3, Rpl9, Ptpa, Lias, Crat, Pla2g15, Zfp318, Lonrf1, Calr3, Arhgap12, 1700030K09Rik, Trim65, Stag1, Psme3, Med13, Ly96, Hacl2, Snx12, Gpd2,
Phf7, Klhl22, Bap1, Akap10, Pbld2, Hnrnph3, Tlr4, Rasal2, Ppp3r1, Pcyt1a, Chsy1, Atg10, Ap3d1, Suclg2, Ltbr, Tlr6, Septin9, Rwdd1, Rif1, Eaf2, Tnk2, Edf1, Zranb2, Rnh1, Rab34

Factor: Mitf (melanogenesis associated transcription factor)
